DLGAP1 (Homo sapiens): relations recorded in curated interaction databases

DLGAP1 interacts with ABL1 (IntAct) [PMID 17474147]; APC (BioGRID/HPRD) [PMID 9286858]; BEGAIN (HPRD) [PMID 9756850]; CRK (IntAct) [PMID 17474147]; CTNNB1 (BioGRID) [PMID 9286858]; DLG1 (BIND/BioGRID/HPRD) [PMID 9024696, 9115257, 9286858, 11060025, 15729360]; DLG2 (BIND/BioGRID/HPRD) [PMID 10844022, 11122378, 32296183]; DLG3 (BioGRID) [PMID 9115257, 32296183]; DLG4 (BIND/IntAct/BioGRID/HPRD) [PMID 9024696, 9115257, 9286858, 9756850, 10527873, 10844022 and 4 more]; DLGAP2 (HPRD) [PMID 9221768]; DLGAP3 (HPRD) [PMID 9115257]; DYNLL1 (BIND/BioGRID/HPRD) [PMID 10844022, 11122378, 11148209]; DYNLL2 (BIND/BioGRID/HPRD) [PMID 10844022, 11122378]; FHL2 (BioGRID) [PMID 32296183]; FYN (IntAct) [PMID 17474147]; GRB2 (IntAct/BioGRID) [PMID 17474147, 20936779]; GRIN2A (BioGRID/HPRD) [PMID 9286858]; GRIN2C (HPRD) [PMID 9694864]; ITSN1 (IntAct/BioGRID) [PMID 22558309, 35914814]; ITSN2 (BioGRID) [PMID 22558309]; KCNA4 (HPRD) [PMID 9024696]; MAGEA11 (BioGRID) [PMID 32296183]; MAGI2 (BioGRID) [PMID 32296183]; MYC (BioGRID) [PMID 35013218]; MYCN (BioGRID) [PMID 35013218].
DLGAP1 interacts with MYO5A (BioGRID) [PMID 10844022]; NCK1 (IntAct) [PMID 17474147]; PIK3R1 (IntAct) [PMID 17474147]; PLCG1 (IntAct) [PMID 17474147]; SHANK1 (IntAct/BioGRID/HPRD) [PMID 12954649, 20573181]; SHANK2 (BioGRID/HPRD) [PMID 10527873, 10844022]; SHANK3 (IntAct/BioGRID) [PMID 10527873, 20573181, 21653829]; SORBS2 (BioGRID/HPRD) [PMID 10521485]; SRC (IntAct) [PMID 17474147]; TANC1 (HPRD) [PMID 15673434].
DLGAP1 is in a complex with DLC1 (CORUM) [PMID 10844022]; DLG4 (CORUM) [PMID 10527873, 10844022]; DYNLL2 (CORUM) [PMID 10844022]; MYO5A (CORUM) [PMID 10844022]; SHANK3 (CORUM) [PMID 10527873].